Organism: Homo sapiens
Source: ChEA3, literature ChIP-seq library (part 1 of 2)
Content: genes bound by the factor in one published ChIP-seq study

Putative targets (4671):
A2M, AAK1, AARS1, AATF, ABCA17P, ABCA3, ABCB10, ABCB6, ABCB9, ABCC1, ABCC10, ABCC4, ABCC5, ABCF2, ABCG1, ABHD12B, ABHD17A, ABHD2, ABHD3, ABHD5, ABHD6, ABI1, ABL2, ABLIM2, ABO,
ABR, ABRA, ABRAXAS1, ABTB2, ABTB3, ACAA1, ACAD8, ACAD9, ACADM, ACADSB, ACAP2, ACAP3, ACAT2, ACBD4, ACBD6, ACCS, ACER2, ACKR3, ACOX3, ACP5, ACSBG1, ACSF3, ACSL3, ACSL5, ACSS1,
ACTB, ACTL6A, ACTL7B, ACTN1, ACTR1A, ACTR3, ACTR5, ACTR6, ACY1, ACY3, ADA2, ADAM15, ADAM30, ADAM8, ADAMTS10, ADAMTS12, ADAMTS16, ADAP1, ADARB1, ADARB2, ADAT2, ADAT3, ADCK2, ADCK5, ADCY1,
ADCY2, ADCY3, ADCY4, ADCY6, ADCY7, ADD1, ADGRD1, ADGRE1, ADGRE2, ADGRE5, ADGRF3, ADGRG1, ADGRG5, ADI1, ADIPOQ, ADIPOR2, ADK, ADM, ADNP, ADNP2, ADO, ADORA2B, ADPRHL1, ADPRS, ADRB1,
AEBP2, AFAP1, AFF1, AFF4, AFG3L1P, AFTPH, AGAP1, AGAP7P, AGBL5, AGFG1, AGFG2, AGL, AGO3, AGPAT3, AGPAT5, AGPS, AGR3, AGRN, AGRP, AGTR1, AGTRAP, AHCYL2, AHR, AHRR, AHSA2P,
AIFM2, AK3, AK7, AKAP1, AKAP13, AKAP7, AKAP8, AKAP8L, AKIRIN2, AKR1A1, AKR1B1, AKR7A2, AKT1S1, AKTIP, ALDH9A1, ALDOA, ALDOC, ALG3, ALG6, ALG8, ALKAL1, ALKBH2, ALOX5, ALOX5AP, ALPK2,
AMBRA1, AMD1, AMDHD2, AMH, AMHR2, AMIGO3, AMZ2, ANAPC13, ANAPC2, ANAPC5, ANGPT1, ANK1, ANK2, ANKAR, ANKEF1, ANKFY1, ANKIB1, ANKLE2, ANKMY1, ANKRD11, ANKRD12, ANKRD13A, ANKRD13B, ANKRD13D, ANKRD16,
ANKRD19P, ANKRD23, ANKRD29, ANKRD45, ANKRD46, ANKRD50, ANKRD52, ANKRD54, ANKRD55, ANKS6, ANO10, ANO6, ANP32B, ANP32E, ANTKMT, ANXA3, ANXA4, ANXA5, ANXA6, ANXA7, AOAH, AOC1, AP1G1, AP2A2, AP2M1,
AP2S1, AP3M2, AP4B1, AP4M1, APBA2, APBB1, APBB3, APEH, APH1A, API5, APLN, APLP2, APOBEC2, APOBEC3B, APOBEC3C, APOBR, APOL2, APOL4, APOLD1, APOOL, AQP2, AQP9, ARAF, ARAP1, ARF3,
ARF5, ARF6, ARFGAP2, ARFIP1, ARFRP1, ARHGAP1, ARHGAP18, ARHGAP22, ARHGAP27, ARHGAP28, ARHGAP29, ARHGAP30, ARHGAP35, ARHGAP39, ARHGAP4, ARHGAP6, ARHGAP9, ARHGDIA, ARHGEF1, ARHGEF10L, ARHGEF12, ARHGEF18, ARHGEF2, ARHGEF3, ARHGEF37,
ARHGEF4, ARID1A, ARID1B, ARID2, ARID3A, ARID3B, ARID5A, ARL2BP, ARL4A, ARL4C, ARL5A, ARL6, ARL6IP6, ARL8B, ARMC2, ARMC5, ARMC7, ARNT2, ARPC2, ARPC5, ARPC5L, ARPP19, ARRB1, ARRB2, ARRDC2,
ARSA, ASAP1, ASB1, ASB10, ASB13, ASB6, ASCL2, ASF1A, ASGR1, ASGR2, ASIC2, ASNS, ASNSD1, ASPH, ASPRV1, ASS1, ASXL1, ASXL2, ATAD2, ATAD2B, ATAD3A, ATF1, ATF2, ATF4, ATF7IP,
ATF7IP2, ATG10, ATG13, ATG16L2, ATG4C, ATG5, ATG7, ATG9B, ATL2, ATL3, ATM, ATN1, ATOH8, ATOX1, ATP10D, ATP12A, ATP13A2, ATP1A1, ATP1B1, ATP2A2, ATP2B2, ATP2B4, ATP5F1A, ATP5F1B, ATP5F1C,
ATP5F1D, ATP5F1E, ATP5MC2, ATP5MK, ATP5PB, ATP5PD, ATP5PO, ATP6AP2, ATP6V0A1, ATP6V0A2, ATP6V0A4, ATP6V0B, ATP6V0C, ATP6V0D2, ATP9B, ATRN, ATXN1, ATXN1L, ATXN2, ATXN2L, ATXN7, ATXN7L1, ATXN7L2, AUP1, AUTS2,
AVL9, AVP, AVPI1, AVPR2, AZGP1, AZI2, AZIN1, AZIN2, B3GALNT2, B3GLCT, B3GNT2, B3GNT7, B4GALNT4, B4GALT1, B4GALT3, B9D1, BAALC, BACH1, BACH2, BAD, BAGE, BAGE2, BAGE3, BAHCC1, BAIAP3,
BANF2, BANK1, BANP, BATF, BAX, BBC3, BBS2, BCAM, BCAN, BCAR1, BCAS1, BCAT1, BCDIN3D, BCKDHA, BCKDHB, BCKDK, BCL2L11, BCL3, BCL6, BCL7C, BCL9, BCL9L, BCLAF1, BCOR, BCR,
BCS1L, BEGAIN, BET1L, BFSP1, BHLHA9, BHLHE40, BICD2, BICDL1, BICRA, BICRAL, BIN2, BIRC2, BIRC5, BIVM, BLCAP, BLM, BLOC1S4, BLVRA, BLZF1, BMF, BMP1, BMP2K, BMP8B, BMPR2, BMS1,
BMS1P4, BNIP2, BNIP3, BOD1, BOD1L1, BOK, BPI, BRAF, BRD9, BRI3BP, BRIX1, BRMS1L, BRPF1, BRPF3, BRWD1, BSN, BST1, BTBD19, BTBD9, BTD, BTG2, BTG4, BTRC, BUB1B, BUB3,
BUD13, BUD31, BZW1, BZW2, C1GALT1, C1QB, C1QTNF8, C1QTNF9, C1RL, C2CD2, C2CD4A, C2CD4B, C2CD5, C3, C5AR1, C9, CA5A, CA7, CAB39, CABIN1, CABLES2, CACNA1C, CACNA1H, CACNA1I, CACNA2D3,
CACNA2D4, CACNB2, CADM4, CALB2, CALCOCO1, CALHM1, CALHM2, CALHM3, CALM1, CALM2, CALM3, CALML3, CALR3, CALU, CALY, CAMK1D, CAMK2A, CAMK2B, CAMK2D, CAMK2G, CAMLG, CAMSAP2, CAND1, CANT1, CAP1,
CAPG, CAPN1, CAPN10, CAPN11, CAPN14, CAPN7, CAPNS1, CAPRIN2, CAPZA2, CARD10, CARD11, CARM1, CARMIL1, CASC3, CASKIN2, CASP2, CASP3, CASP9, CAT, CATSPER1, CATSPERD, CAVIN2, CBFA2T3, CBX2, CBX3,
CBX4, CBX8, CBY3, CC2D1B, CCAR2, CCDC102A, CCDC112, CCDC12, CCDC121, CCDC122, CCDC124, CCDC134, CCDC142, CCDC148, CCDC15, CCDC157, CCDC191, CCDC28A, CCDC30, CCDC33, CCDC38, CCDC47, CCDC50, CCDC54, CCDC57,
CCDC59, CCDC63, CCDC88A, CCDC9, CCDC91, CCDC97, CCIN, CCL17, CCL2, CCN2, CCN4, CCNC, CCND2, CCNI, CCNL1, CCNQ, CCNT1, CCNT2, CCP110, CCPG1, CCR6, CCR8, CCT2, CCT3, CCT7,
CD14, CD163L1, CD164, CD180, CD19, CD1A, CD1D, CD28, CD300A, CD300C, CD34, CD38, CD3D, CD3E, CD44, CD47, CD5, CD55, CD58, CD69, CD7, CD72, CD81, CD82, CD86,
CD9, CD96, CD99, CDC16, CDC25A, CDC26, CDC37, CDC37L1, CDC42, CDC42EP1, CDC42EP3, CDC42EP4, CDC42SE1, CDC6, CDCA5, CDCA7, CDCA8, CDCP1, CDCP2, CDH22, CDH23, CDH7, CDHR1, CDHR3, CDK13,
CDK19, CDK4, CDK5RAP3, CDKN1B, CDKN2AIP, CDKN2D, CDR2L, CDS2, CDT1, CDY1, CEACAM16, CEBPA, CEBPD, CEBPZ, CELA3A, CELF1, CELF2, CELF4, CELF5, CELF6, CELSR1, CELSR3, CEMIP2, CENATAC, CENPF,
CENPP, CENPQ, CENPT, CENPU, CEP131, CEP135, CEP170, CEP192, CEP250, CEP295, CEP350, CEP43, CEP44, CEP63, CEP68, CEP70, CEP83, CEP85, CERS4, CERT1, CES2, CFAP100, CFAP221, CFD, CFL1,
CFL2, CFLAR, CHCHD1, CHCHD2, CHCHD3, CHCHD4, CHCHD6, CHD2, CHD3, CHD4, CHD6, CHD7, CHD8, CHD9, CHFR, CHGB, CHI3L2, CHIC2, CHIT1, CHKA, CHMP4B, CHMP7, CHN2, CHP1, CHPF,
CHPF2, CHRAC1, CHRD, CHRM3, CHRNA1, CHRNE, CHST1, CHST11, CHST12, CHST13, CHST5, CHST6, CHST8, CHTF8, CIAO1, CIAO2B, CIAPIN1, CIC, CIDEB, CILK1, CIMAP1D, CIPC, CISH, CITED2, CITED4,
CIZ1, CKAP2, CKAP5, CKB, CKS2, CLASP1, CLASP2, CLCC1, CLCN3, CLCN4, CLCN6, CLDN12, CLDN14, CLDN22, CLDN23, CLDN9, CLDND1, CLDND2, CLEC16A, CLEC18B, CLEC3B, CLIC4, CLINT1, CLK3, CLMN,
CLN5, CLPB, CLPTM1L, CLSTN3, CLTB, CLTC, CLU, CLVS1, CLYBL, CMAHP, CMBL, CMIP, CMKLR1, CMPK1, CMTR1, CMTR2, CNDP2, CNEP1R1, CNIH1, CNNM2, CNNM3, CNOT2, CNOT4, CNOT8, CNPY3,
CNR2, CNTLN, CNTNAP2, COBL, COG2, COG7, COL18A1, COL22A1, COL23A1, COL24A1, COL25A1, COL4A2, COL5A1, COL6A1, COL6A2, COL6A3, COL6A4P1, COL6A4P2, COL9A2, COLEC12, COMMD1, COMMD10, COMMD9, COPB1, COPE,
COPG1, COPS4, COPS7A, COPS8, COQ10A, COQ2, COQ7, COQ8A, CORO1C, CORO6, COTL1, COX18, COX20, COX5A, COX6C, CPAMD8, CPAP, CPB1, CPEB2, CPEB4, CPLX1, CPLX2, CPN2, CPNE2, CPNE4,
CPNE7, CPQ, CPSF7, CPT1A, CPXM2, CPZ, CRADD, CRB2, CREBZF, CREM, CRHBP, CRIP2, CRIPT, CRK, CRMP1, CRNKL1, CROCC, CROCCP3, CRTAC1, CRY1, CRY2, CRYAA, CRYBG3, CRYGD, CRYGS,
CRYL1, CS, CSAD, CSDE1, CSE1L, CSF2, CSF2RB, CSGALNACT1, CSK, CSNK1D, CSPG4, CSPG5, CSPP1, CSRNP1, CSRP1, CST3, CST4, CSTF2T, CTBP1, CTBP2, CTDP1, CTH, CTIF, CTNNA1, CTNNB1,
CTNNBIP1, CTNNBL1, CTNND1, CTNND2, CTR9, CTSA, CTSD, CTSE, CTSL, CTSL3P, CTTN, CTU1, CTU2, CTXN1, CUBN, CUEDC1, CUL4A, CUTA, CX3CR1, CXCL12, CXXC1, CXXC5, CYB561D2, CYB5B, CYLD,
CYP1B1, CYP20A1, CYP24A1, CYP2A6, CYP2F1, CYP2W1, CYP46A1, CYP4V2, CYP51A1, CYRIB, CYTH2, CYTH3, CYTH4, CYTL1, DAB2IP, DACT3, DAD1, DAG1, DAGLA, DAND5, DAP, DAPK1, DAPK2, DAPK3, DARS1,
DBF4, DBI, DBNDD1, DBNL, DBP, DCAF1, DCAF17, DCAF5, DCAF6, DCBLD1, DCLK1, DCLRE1A, DCLRE1B, DCLRE1C, DCP1A, DCP1B, DCST1, DCXR, DDA1, DDAH1, DDB1, DDHD1, DDHD2, DDI2, DDIT4,
DDX11, DDX12P, DDX19A, DDX23, DDX24, DDX28, DDX3X, DDX42, DDX47, DDX49, DDX5, DDX50, DDX59, DDX6, DEAF1, DEDD2, DEF6, DEFB115, DEGS2, DENND10, DENND1B, DENND2A, DENND2B, DENND2D, DENND3,
DENND4B, DENND6A, DENND6B, DEPTOR, DERL1, DERL2, DERL3, DESI1, DESI2, DFFA, DFFB, DGKA, DGKG, DGKZ, DGUOK, DHH, DHRS13, DHRS3, DHRS4, DHTKD1, DHX34, DHX36, DHX37, DHX57, DHX8,
DIAPH1, DIP2C, DIRC3, DIS3L, DIS3L2, DISC1, DLAT, DLC1, DLEC1, DLEU2, DLG4, DLGAP1, DLGAP2, DLGAP4, DLK1, DLST, DLX2, DMAP1, DMRT1, DMTF1, DMTN, DMWD, DMXL1, DNAH10, DNAH17,
DNAH2, DNAI7, DNAJA3, DNAJB1, DNAJB12, DNAJB6, DNAJB8, DNAJC2, DNAJC28, DNAJC5, DNAJC5B, DNAJC7, DNASE1L3, DNHD1, DNM2, DNM3, DNMBP, DNMT1, DNMT3A, DOCK10, DOCK4, DOCK5, DOCK6, DOHH, DOK1,
DOK2, DPEP2, DPF1, DPM2, DPP8, DPY19L3, DPY19L4, DPYSL2, DR1, DRC10, DRC2, DRC4, DRC8, DRD4, DROSHA, DSC1, DSCAML1, DSCC1, DSTYK, DTD1, DTHD1, DTNB, DTWD2, DUS1L, DUS2,
DUS3L, DUSP1, DUSP10, DUSP14, DUSP19, DUSP22, DUSP23, DUSP28, DUSP4, DUSP5, DUSP6, DUSP9, DUT, DYM, DYNC1H1, DYNC1I2, DYNC1LI2, DYNC2H1, DYNC2LI1, DYNLL1, DYNLRB2, DYNLT2, DYNLT2B, DYNLT4, DYRK1A,
DYRK2, DYSF, E2F2, E2F4, E4F1, EARS2, EBAG9, ECE1, ECI1, ECI2, ECSCR, EDC4, EDEM1, EDEM3, EEA1, EED, EEF1A1, EEF1AKMT1, EEF1AKMT2, EEF1B2, EEF2KMT, EEFSEC, EEIG2, EEPD1, EFHC1,
EFNA1, EFNA3, EFNB2, EFNB3, EFR3A, EGFL7, EGFR, EGLN1, EGLN2, EGR1, EGR3, EHBP1, EHBP1L1, EHD1, EHD2, EHD3, EI24, EID2, EIF1, EIF1B, EIF2AK1, EIF2AK4, EIF2B2, EIF2B4, EIF2B5,
EIF3A, EIF3B, EIF3J, EIF4A1, EIF4E, EIF4E2, EIF4EBP1, EIF4ENIF1, EIF6, ELAVL3, ELF1, ELF2, ELF4, ELK3, ELL, ELL2, ELL3, ELMO1, ELOB, ELOVL1, ELOVL5, ELOVL6, ELP1, ELP2, EMC8,
EME2, EMID1, EML1, EML2, EML6, EMP3, ENKUR, ENO1, ENOSF1, ENOX1, ENPP6, ENTPD5, ENTR1, ENTREP3, ENY2, EP300, EPB41L5, EPC1, EPC2, EPCAM, EPDR1, EPHA1, EPHA2, EPHA4, EPHA8,
EPHB2, EPHB4, EPM2A, EPN2, EPOR, EPRS1, EPS15, EPS15L1, EPS8L2, ERBIN, ERC1, ERCC1, ERCC5, ERF, ERG, ERGIC1, ERH, ERI1, ERLIN1, ERLIN2, ERO1A, ERP44, ERRFI1, ESCO1, ESPNP,
ESR1, ESR2, ESRP2, ESYT1, ESYT2, ETF1, ETFRF1, ETNK1, ETS2, ETV3, ETV5, ETV6, EVI5, EVI5L, EVL, EWSR1, EXD2, EXD3, EXOC2, EXOC6B, EXOC7, EXOSC5, EXOSC7, EXOSC9, EYA3,
EZH2, F11R, F2R, FABP5P3, FABP6, FADD, FADS1, FAF2, FAH, FAIM2, FAM107B, FAM117A, FAM120B, FAM124A, FAM131C, FAM135A, FAM13B, FAM13C, FAM149A, FAM156B, FAM161A, FAM162A, FAM168A, FAM168B, FAM184A,
FAM187B, FAM193A, FAM20B, FAM20C, FAM3C, FAM53A, FAM53B, FAM53C, FAM78A, FAM81A, FAM81B, FAM89B, FAM8A1, FAM9C, FAN1, FANCC, FANCI, FANCM, FAR1, FAR2, FARS2, FASLG, FASTKD1, FASTKD4, FAT2,
FAU, FBH1, FBRSL1, FBXL14, FBXL15, FBXL17, FBXL19-AS1, FBXL22, FBXL5, FBXL9P, FBXO11, FBXO15, FBXO16, FBXO17, FBXO2, FBXO24, FBXO31, FBXO32, FBXO33, FBXO34, FBXO38, FBXO4, FBXO45, FBXO8, FBXW11,
FBXW5, FBXW8, FCER1G, FCGRT, FCHSD2, FCN1, FCN3, FCRL4, FCRL6, FECH, FEM1A, FER, FER1L6, FEV, FEZ1, FFAR2, FGD2, FGD4, FGD5, FGF5, FGF8, FGFBP3, FGGY, FGR, FHIT,
FHL2, FHOD1, FIBCD1, FIBP, FIS1, FKBP1A, FKBP1B, FKBP5, FLCN, FLNB, FLOT2, FLT1, FLYWCH1, FLYWCH2, FNBP1, FNDC3A, FNDC3B, FNIP2, FNTA, FOCAD, FOS, FOSB, FOSL1, FOSL2, FOXD3,
FOXI1, FOXJ1, FOXJ3, FOXK1, FOXK2, FOXL2, FOXM1, FOXN2, FOXN3, FOXO3, FOXO4, FOXS1, FPR3, FREM1, FRMD3, FRMD4A, FRMD8, FRMPD2, FRY, FSCN1, FSD1L, FSTL3, FSTL4, FTH1, FTL,
FTO, FTSJ3, FUS, FUT4, FUT8, FXN, FXR1, FXYD2, FXYD5, FYB1, FYCO1, FYN, FYTTD1, FZD1, FZD5, FZD7, FZD8, G3BP1, GAB3, GABARAPL1, GABBR2, GABPB1, GABPB1-IT1, GABRG1, GAD1,
GADD45A, GADD45G, GADL1, GALC, GALM, GALNT1, GALNT14, GALNT15, GALNT18, GALNT2, GALNT9, GALR1, GAN, GAPDH, GAR1, GARIN3, GARS1, GAS2L1, GAS5, GAS7, GASK1A, GATAD1, GATC, GBA2, GBF1,
GBX1, GCA, GCLC, GCLM, GCNT1, GCNT2, GCOM1, GDF15, GDI2, GDPD3, GEMIN4, GEMIN5, GEMIN7, GFER, GFI1B, GGA1, GGH, GGNBP2, GGPS1, GGT1, GGT3P, GGTA1P, GHITM, GHR, GHSR,
GIGYF2, GINS3, GIPR, GIT1, GJA4, GJB2, GJD3, GLB1L, GLCCI1, GLDC, GLG1, GLI1, GLIPR2, GLIS1, GLOD4, GLRX, GLRX3, GLS, GLT8D1, GLTPD2, GLUD1, GLUL, GM2A, GMCL1, GMDS,
GMFG, GMNN, GMPR, GMPR2, GNA11, GNA12, GNA15, GNAI1, GNAI2, GNAL, GNAQ, GNAS, GNAS-AS1, GNB1, GNB2, GNB5, GNG4, GNG7, GNG8, GNL3, GNLY, GNPDA1, GNPNAT1, GNPTG, GNRH2,
GNRHR2, GOLGA2, GOLGA3, GOLGA5, GOLGA7, GOLGA7B, GOLGA8B, GOLGB1, GOLIM4, GOLM1, GOPC, GORASP2, GP1BA, GP6, GPA33, GPALPP1, GPAT3, GPAT4, GPBP1, GPC6, GPD2, GPHN, GPIHBP1, GPKOW, GPN1,
GPN3, GPR12, GPR132, GPR135, GPR137B, GPR143, GPR148, GPR19, GPR20, GPR21, GPR26, GPR35, GPR65, GPR68, GPR78, GPRIN2, GPT2, GRAMD1B, GRAMD4, GRB10, GRB2, GRB7, GREM2, GRHL1, GRHL2,
GRHL3, GRHPR, GRID1, GRIK4, GRIN1, GRIN2A, GRIN2D, GRIN3A, GRIP1, GRK2, GRK4, GRK5, GRM4, GRM8, GRPEL1, GRPEL2, GRTP1, GSDMA, GSE1, GSG1L, GSK3A, GSN, GSPT1, GSPT2, GSR,
GSTCD, GSTK1, GTF2A1, GTF2A2, GTF2B, GTF2F1, GTF2H1, GTF2I, GTF3C5, GTPBP3, GTPBP8, GTSF1L, GUCY1B1, GUCY2EP, GUK1, GXYLT1, GYG1, GYPC, GYPE, GZF1, H1-1, H1-10, H1-3, H1-4, H2AC11,
H2AC12, H2AC21, H2AC25, H2AX, H2AZ2, H2BC10, H2BC11, H2BC12, H2BC26, H2BC5, H2BC6, H3-3A, H3-4, H3-5, H3C1, H3C2, H4C1, H4C13, H4C2, H4C4, H4C5, H4C9, HAO1, HARBI1, HARS1,
HARS2, HAUS3, HBEGF, HBP1, HBS1L, HCFC1, HCFC1R1, HCFC2, HCK, HCN2, HCST, HDAC2, HDAC4, HDAC5, HDDC2, HDGF, HDHD5, HEATR4, HEATR5A, HEBP1, HECA, HECTD1, HECTD3, HECW2, HELLS,
HELQ, HELZ2, HEMK1, HEMK2, HERC1, HERC4, HERC5, HERPUD2, HES1, HES5, HEXA, HEXB, HEXD, HEXIM1, HEXIM2, HEY1, HIC1, HIF1AN, HIP1, HIPK2, HIRA, HIRIP3, HIVEP1, HIVEP2, HIVEP3,
HJV, HMG20A, HMGA1, HMGB1, HMGN1, HMGXB3, HNF4A, HNRNPA0, HNRNPA3, HNRNPA3P1, HNRNPD, HNRNPH1, HNRNPL, HNRNPLL, HNRNPUL1, HNRNPUL2, HOOK2, HOXB1, HPCAL1, HPD, HPDL, HPS3, HPS4, HPS5, HPSE2,
HPYR1, HRAS, HRH2, HS1BP3, HS3ST3B1, HS6ST1, HSD11B1, HSD11B1L, HSD17B12, HSF2BP, HSF5, HSP90AB1, HSP90B1, HSPA13, HSPA4L, HSPA5, HSPA8, HSPA9, HSPB1, HSPBP1, HSPG2, HSPH1, HTR1D, HTR7P1, HTRA2,
HTRA3, HTT, HYAL3, HYCC1, HYLS1, ICA1, ICAM1, ICAM2, ICE2, ICOSLG, ID2, ID3, IDE, IDH3B, IDI1, IER2, IER5, IFFO2, IFI16, IFI27L1, IFI6, IFIT5, IFITM3, IFNGR1, IFRD1,
IFRD2, IFT22, IFT56, IFT57, IFT70A, IFT70B, IFT81, IGDCC4, IGF1R, IGF2BP3, IGFBP4, IGFBP7, IGLL1, IGSF9B, IK, IKBKB, IKZF1, IL10, IL10RA, IL12A, IL12RB1, IL17D, IL17RA, IL21R, IL22RA2,
IL3, IL4R, IL6R, IL6ST, IL7, IL9R, ILKAP, IMMT, IMP3, IMP4, IMPA2, IMPDH1, IMPDH2, INA, INAFM1, ING1, ING3, ING4, INHA, INHBC, INO80D, INO80E, INPP4B, INPP5A, INPP5B,
INPP5F, INSC, INSIG1, INSIG2, INSM2, INSR, INTS1, INTS10, INTS12, INTS4, INTS7, INTS9, INVS, IPCEF1, IPO4, IPO7, IPO9, IPPK, IQGAP2, IQGAP3, IQSEC1, IQSEC2, IRAG1, IRAK1, IRF1,
IRF2, IRF2BP2, IRS1, IRS2, IRX4, ISOC2, IST1, ISYNA1, ITFG2, ITGA1, ITGA4, ITGA5, ITGAL, ITGB2, ITK, ITPK1, ITPKA, ITPR3, ITPRIP, IVD, IVNS1ABP, JADE1, JADE2, JAG1, JAG2,
JAGN1, JAK1, JAKMIP2, JARID2, JAZF1, JCAD, JDP2, JMJD1C, JPH3, JUNB, JUND, KANK4, KANSL1, KAT2B, KAT5, KAT6B, KAT7, KATNIP, KBTBD4, KBTBD6, KBTBD7, KCNA2, KCNA3, KCNAB1, KCNAB2,
KCNC3, KCNE2, KCNF1, KCNH1, KCNH2, KCNIP1, KCNIP2, KCNJ12, KCNJ15, KCNMA1, KCNN1, KCNN3, KCNQ1, KCNQ1OT1, KCNQ2, KCNQ3, KCNQ4, KCNS1, KCP, KCTD10, KCTD15, KCTD16, KCTD20, KCTD21, KCTD6,
KCTD7, KDM1A, KDM3B, KDM4B, KDM4C, KDM5C, KDM6B, KDM8, KEAP1, KHDC4, KHDRBS1, KHK, KIAA0040, KIAA0232, KIAA0319L, KIAA0753, KIAA1217, KIAA1549, KIAA1586, KIAA1958, KIAA2013, KIF11, KIF13B, KIF18A, KIF1B,
KIF21B, KIF5A, KIF6, KIF7, KIF9, KIFAP3, KIFBP, KISS1, KLC1, KLF10, KLF11, KLF12, KLF13, KLF15, KLF16, KLF17, KLF3-AS1, KLF6, KLF9, KLHDC1, KLHDC10, KLHDC4, KLHL12, KLHL2, KLHL3,
KLHL31, KLRD1, KLRF1, KMT2B, KMT2C, KMT2E, KMT2E-AS1, KMT5B, KMT5C, KNL1, KPNA3, KPNA4, KPNB1, KRABD3, KRAS, KREMEN1, KRIT1, KRT14, KRT16, KRT17, KRTCAP2, KRTDAP, KSR1, KYAT3, L2HGDH,
L3MBTL2, LACTB, LACTB2, LAMB2, LAMC1, LAMC3, LAMP1, LAMTOR2, LAMTOR5, LANCL2, LAP3, LAPTM5, LARP1, LARP1B, LARP4, LARS1, LASP1, LAT, LAT2, LATS1, LATS2, LBH, LBP, LBR, LBX1,
LCE6A, LCN12, LCN15, LCOR, LCP1, LDB1, LDHB, LDLRAD2, LDLRAD3, LDLRAP1, LEF1, LEKR1, LEMD2, LEPR, LEPROT, LEPROTL1, LETM1, LFNG, LGALS1, LGALS12, LGALS2, LGALS3, LGALSL, LGI2, LGMN,
LGR4, LGR6, LHFPL4, LHX2, LIF, LIG1, LILRB3, LIMD1, LIMD2, LIN28A, LIN54, LIN9, LINC00028, LINC00092, LINC00207, LINC00339, LINC01512, LINC01816, LINC03122, LINGO3, LIPM, LIPN, LIX1L, LMBRD2, LMF1,
LMNA, LMO1, LMO2, LMOD1, LMX1A, LNX1, LNX2, LONP1, LONRF1, LOXHD1, LOXL1, LOXL3, LPA, LPAR1, LPAR5, LPIN2, LRCH4, LRFN1, LRFN3, LRP1, LRP12, LRP3, LRP5, LRP5L, LRPAP1,
LRPPRC, LRR1, LRRC14, LRRC25, LRRC27, LRRC31, LRRC32, LRRC49, LRRC8B, LRRC8C, LRRC8D, LRRFIP2, LRTOMT, LSG1, LSM10, LSM14B, LSM4, LTA4H, LTB4R2, LTBP3, LTBP4, LTC4S, LTF, LTK, LTN1,
LTV1, LUC7L, LUC7L2, LUZP1, LY6E, LY6E-DT, LY6H, LYL1, LYN, LYNX1, LYPLA1, LYPLAL1, LYRM1, LYSMD3, LYSMD4, LYZL2, LZTR1, LZTS2, MACO1, MACROD2, MACROH2A1, MAD1L1, MAD2L1BP, MADCAM1, MADD,
MAF, MAF1, MAFK, MAG, MAGEA8, MAGEA9, MAGEF1, MAGEL2, MAGIX, MAGOH, MAL, MALAT1, MAML3, MAN1C1, MAN2B1, MAN2B2, MANBAL, MANF, MANSC1, MAP1LC3B, MAP1LC3B2, MAP2K1, MAP2K2, MAP2K3, MAP2K7,
MAP3K2, MAP3K20, MAP3K4, MAP3K8, MAP4, MAP7D1, MAP9, MAPK1, MAPK1IP1L, MAPK6, MAPK7, MAPK8IP3, MAPKAPK2, MAPKAPK3, MAPKBP1, MAPRE2, MARCKSL1, MAST1, MAT2A, MATK, MATN1, MAX, MAZ, MBD2, MBD3L1,
MBLAC2, MBNL2, MBOAT2, MBOAT7, MBP, MC1R, MCF2L, MCFD2, MCM7, MCM8, MCOLN1, MCTP2, MCUR1, MDGA1, MDGA2, MDH1, MDH2, MDM2, MDN1, MDP1, ME1, ME3, MECOM, MECP2, MED10,
MED11, MED12L, MED13L, MED21, MED23, MED25, MED7, MED9, MEF2A, MEF2D, MEGF10, MEIS1, MEIS3, MEMO1, MEN1, MEOX1, MESP1, MESP2, METTL15, METTL17, METTL5, METTL8, METTL9, MEX3A, MEX3B,
MEX3C, MFF, MFN1, MFNG, MFSD2B, MGA, MGAT1, MGAT2, MGAT3, MGAT5, MGRN1, MGST3, MIA2, MIA3, MIB2, MICAL1, MICAL2, MICU2, MIDN, MIER1, MIF, MIF4GD, MINDY2, MINK1, MIR101-1,
MIR125B1, MIR129-2, MIR133A2, MIR142, MIR146A, MIR147B, MIR150, MIR153-2, MIR17HG, MIR181A1, MIR181C, MIR182, MIR187, MIR193A, MIR200B, MIR202, MIR210, MIR23A, MIR26B, MIR326, MIR339, MIR497, MIR548D1, MIR564, MIR590,
MIR596, MIR609, MIR612, MIR623, MIR632, MIR639, MIR658, MIR9-2HG, MIRLET7A1, MIRLET7G, MITF, MKKS, MKLN1, MKNK2, MKRN1, MKRN3, MLC1, MLEC, MLLT1, MLLT10, MLLT11, MLLT3, MLLT6, MLN, MLNR,
MLPH, MLX, MMAA, MMAB, MMACHC, MMEL1, MMP10, MMP11, MMP24, MMP8, MMP9, MMUT, MNS1, MNT, MOAP1, MOB1B, MOB2, MOB3A, MOB4, MOCS3, MOGAT1, MORC2, MORC3, MORF4L1, MORN3,
MOSPD3, MOV10L1, MPG, MPHOSPH6, MPHOSPH8, MPP7, MPPE1, MPZL3, MRFAP1, MRGPRX2, MRM1, MRM3, MRPL1, MRPL11, MRPL12, MRPL13, MRPL14, MRPL16, MRPL23, MRPL24, MRPL36, MRPL39, MRPL40, MRPL41, MRPL47

Experiment (factor, PMID, method, cell type, species): RUNX1 21571218 CHIPSEQ MEGAKARYOCYTES HUMAN
